central precocious puberty 1
Danio rerio, Alliance of Genome Resources disease annotations

A central precocious puberty that has material basis in heterozygous mutation in the KISS1R gene on chromosome 19p13.

Identifier: DOID:0112310
Synonyms: CPPB1
Parent terms: is a autosomal dominant disease; is a central precocious puberty
Evidence codes: IEA electronic annotation

Associated genes (2):
- kiss1ra (KISS1 receptor a): implicated via orthology, IEA based on KISS1R (Hsa)
- kiss1rb (KISS1 receptor b): implicated via orthology, IEA based on KISS1R (Hsa)
